# regulation of toll-like receptor signaling pathway

Organism: Gallus gallus
Source: Gene Ontology annotations
Aspect: biological process
Evidence codes: IEA electronic annotation

Any process that modulates the frequency, rate, or extent of toll-like receptor signaling pathway.

Genes annotated directly: involved in, IEA (5):
TASL, TASLL2, CD36, SIRAL1, GFI1

Further genes annotated to more specific terms (11):
- AXL (AXL receptor tyrosine kinase)
- CACTIN (cactin, spliceosome C complex subunit)
- HSP90B1 (heat shock protein 90 beta family member 1)
- IRF1 (interferon regulatory factor 1)
- LGR4 (leucine rich repeat containing G protein-coupled receptor 4)
- OTUD4 (OTU deubiquitinase 4)
- SARM1 (sterile alpha and TIR motif containing 1)
- SMAD6 (SMAD family member 6)
- SMPDL3B (sphingomyelin phosphodiesterase acid like 3B)
- SMURF2 (SMAD specific E3 ubiquitin protein ligase 2)
- YWHAE (tyrosine 3-monooxygenase/tryptophan 5-monooxygenase activation protein epsilon)

Identifier: GO:0034121
Synonyms: regulation of TLR signaling pathway; regulation of toll-like receptor signalling pathway
Parent terms: is a regulation of pattern recognition receptor signaling pathway
Regulates: regulates toll-like receptor signaling pathway
Child terms with annotated genes: negative regulation of toll-like receptor signaling pathway (9); positive regulation of toll-like receptor signaling pathway (1); regulation of MyD88-dependent toll-like receptor signaling pathway (3); regulation of MyD88-independent toll-like receptor signaling pathway (1)
